Organism: Danio rerio
Source: Alliance of Genome Resources disease annotations
Evidence codes: IEA electronic annotation

Associated genes (1):
- gc (GC vitamin D binding protein): implicated via orthology, IEA based on GC (Hsa)

Disease: blastomycosis
A primary systemic mycosis that results in a systemic fungal infection, has material basis in Blastomyces dermatitidis, transmitted by airborne spores and has symptom skin lesions, has symptom lung lesions and has symptom pleural thickening.
Identifier: DOID:12663
Synonyms: blastomyces dermatitidis Infection; blastomycoses; blastomycotic infection; Chicago disease; Gilchrist's Disease; Gilchrist Disease
Parent terms: is a primary systemic mycosis; is a dermatomycosis; is a Fungal Lung Diseases
